# Bestrophins (BEST)

Organism: Homo sapiens
Source: HGNC gene groups

References: PMID:18391176, PMID:19827947.

Members (4):
- BEST1 (bestrophin 1)
- BEST2 (bestrophin 2)
- BEST3 (bestrophin 3)
- BEST4 (bestrophin 4)

Identifier: HGNC group 866
Parent terms: subgroup of Chloride calcium-activated channels
